# HMG20A (high mobility group 20A)

Organism: Homo sapiens
Source: ChEA3 tissue library, urinary
Content: genes co-expressed with the factor in samples of this tissue

Co-expressed genes (300):
ARHGAP19, HNRNPC, CDC23, PPP1CC, PAICS, RPL4, MSH2, SNCB, NONO, CDC7, CENPH, CCNJ, KDM1A, HSDL1, WDHD1, CAMKV, MCM6, LARS1, NUDT11, NUP160, ZDHHC22, USP28, MSH6, IPO7, SMARCA5,
MTREX, SCML2, ADD2, TRIM37, CTPS2, SUPT16H, NELL2, TMEM121B, IREB2, NUP205, HSF2, NUDT10, TXLNG, MCM3, NUP133, TRBV26OR9-2, SLC16A1, MTNAP1, SLAIN1, XPO7, RPRD1A, NUP54, LRCH2, RBBP7, DESI2,
DCTN4, CKAP5, PARP1, DDB1, SALL2, PSMD10, CDC25A, WASF1, CCNG1, ZWILCH, DLGAP5, RPA1, NUDT21, BUB1B, PPAT, DTL, PPIL1, TOMM20, UNG, RNF138, IPO11, CDCA7L, XRCC5, MCMBP, MRPS27,
RP11-554D14.2, ANP32A, BLMH, YWHAE, CUL4B, SMARCD1, CCDC117, IMPDH2, GLO1, RIMS4, RPAP3, AGK, KIF5A, TTK, SLC27A6, DHX9, DCLRE1A, DHFR, PLS3, CHD1L, PPM1E, CDC25C, ZNF391, HDAC2, FIG4,
PHF6, VRK1, TXNDC16, SRSF3, PRIM1, MORF4L2, PCGF6, TAF5, CSTF3, LMNB1, LRRC40, CKAP2, BUB1, AGTPBP1, SAE1, WDCP, IGF2BP1, ABCE1, BLM, FTLP12, XRCC6, TIMELESS, SF3A3, CDCA7, KIF11,
NDC1, KLHL23, PSIP1, INTS14, RFC5, MAD2L1, SMARCC1, NCAPG2, NAP1L1, BOD1, RAN, MASTL, ENAH, POLR2B, RCC2, TUBB2B, STK26, PLEKHA8, RAD51AP1, RRM1, IGF2BP3, ORC1, SYT3, CCKBR, TUBB,
WBP11, CBX1, CDC6, HNRNPA1, LIN28B, CCT4, CENPU, CBX2, GPRASP2, DDX20, SSRP1, UBR7, CAPRIN1, SMC3, CLNS1A, SIRT1, FANCI, RBM27, MPP2, EIF3L, CCNA2, ZNF689, NPM1, DNA2, NOL11,
CSE1L, CIB2, EXOSC9, INTS13, CRKL, RPS3A, SEPTIN3, NUCKS1, ZMYM4, POLA1, PPP1R8, NUP93, USP39, NAE1, XPO5, LOC102724560, HTR6, HSP90AB1, RND2, DDX50, IPO8, ELP1, RHBDL3, DPYSL5, FBXO5,
VPS33A, DHX40, PRPSAP2, TCAF1, PHGDH, DIRAS1, PREP, CCDC77, NCAPH, GYG2, PTGES3, MAP3K7, ZNF146, UTP18, UBE2E1, BORA, HNRNPA2B1, ZW10, UBFD1, YTHDF2, TRUB1, DHX33, ARID3B, PJA1, VTA1,
SAAL1, OCRL, BRD7, LTA4H, ART5, NCAPD3, CCT7, NACA, TFAM, SEPHS1, ZFR, HNRNPK, LIN9, METAP2, JPH3, EIF3E, EIF2S3, SCAF8, HACD3, SET, RHNO1, TARS1, RBM12, IQCB1, API5,
CNOT8, EFTUD2, LBR, CACNG5, HBS1L, HEATR6, SERBP1, PHF10, COPS3, SNRNP40, ZBTB39, TSLIG3B, MBTD1, KPNA2, C8orf88, KPNB1, BBS4, DSCC1, KATNA1, ELOVL4, CTPS1, SRP68, MSX2P1, BCLAF1, EPRS1,
CHEK1, TCP1, RIOK2, NASP, GNAZ, GNL2, ILF2, STRAP, IPO5, ROBO1, MZT1, ARL5B, ZC4H2, OLA1, PNMA8A, MCM2, RMI2, BUB3, SRSF7, NAT10, MKS1, RFXAP, GH2, UBA2, GATA4
